Organism: Pseudomonas aeruginosa PAO1
Source: Gene Ontology annotations
Aspect: molecular function
Evidence codes: IDA direct assay

Genes annotated directly (1):
- PA1254 (dihydrodipicolinate synthetase): enables, IDA PMID:22833679

GO term: 1-pyrroline-4-hydroxy-2-carboxylate deaminase activity
Catalysis of the reaction: 4-hydroxy-1-pyrroline-2-carboxylate + H2O + H+ = 2,5-dioxopentanoate + NH4.
Identifier: GO:0047425
Parent terms: is a hydrolase activity, acting on carbon-nitrogen (but not peptide) bonds, in cyclic amidines; is a deaminase activity
